levator operculi
Danio rerio, Alliance of Genome Resources curated wild-type expression

Hyoid muscle that originates at the ventrolateral margin of the pterotic and inserts in the dorsomesial edge of the opercle.  The levator operculi is responsible for jaw depression, its force of contraction is transmitted through the opercular series and the interoperculo-mandibular ligament to the lower jaw.

Identifier: ZFA:0000537
Synonyms: levator operculae
Parent terms: is a hyoid muscle
Aspect: zebrafish anatomy

Genes expressed here (4):
- ret (ret proto-oncogene receptor tyrosine kinase): (Larval:Protruding-mouth, RNA in situ) PMID:21490065
- smyhc2 (slow myosin heavy chain 2): (Larval:Day 4, RNA in situ) PMID:18480160
- tnnc1b (troponin C type 1b (slow)): (Larval:Day 4, RNA in situ) PMID:18480160
- smyhc1 (slow myosin heavy chain 1): (Larval:Day 4, RNA in situ) PMID:18480160
